chloride transport
Rattus norvegicus, Gene Ontology annotations

The directed movement of chloride into, out of or within a cell, or between cells, by means of some agent such as a transporter or pore.

Identifier: GO:0006821
Parent terms: is a monoatomic anion transport; is a inorganic anion transport
Child terms with annotated genes: transepithelial chloride transport (10); chloride transmembrane transport (112)
Aspect: biological process
Evidence codes: IBA biological aspect of ancestor; IDA direct assay; IEA electronic annotation; IMP mutant phenotype; ISO sequence orthology; ISS sequence or structural similarity; TAS traceable author statement

Genes annotated directly (42):
- Ano1 (anoctamin 1): acts upstream of or within, ISO | involved in, IEA; ISO
- Bsnd (barttin CLCNK type accessory subunit beta): involved in, IMP PMID:12111250; IEA; IBA
- Cftr (CF transmembrane conductance regulator): acts upstream of or within, ISO | involved in, IMP PMID:19684200; IEA
- Clca2 (chloride channel accessory 2): acts upstream of or within, ISO | involved in, IEA
- Clca4 (chloride channel accessory 4): acts upstream of or within, ISO | involved in, IEA
- Clcc1 (chloride channel CLIC-like 1): involved in, IDA PMID:11279057
- Clcn1 (chloride voltage-gated channel 1): acts upstream of or within, ISO | involved in, IDA PMID:1659664; IEA; IBA
- Clcn2 (chloride voltage-gated channel 2): involved in, IDA PMID:1311421; IEA; IBA; ISO
- Clcn3 (Cl-/H+ antiporter 3): involved in, IDA PMID:10915634; IEA
- Clcn4 (Cl-/H+ antiporter 4): acts upstream of or within, ISO | involved in, IEA; ISS; ISO
- Clcn5 (Cl-/H+ antiporter 5): involved in, IDA PMID:8626585; IEA; ISO
- Clcn6 (Cl-/H+ antiporter 6): involved in, IEA; IBA; ISO
- Clcnka (chloride voltage-gated channel Ka): involved in, IEA; IBA
- Clcnkb (chloride voltage-gated channel Kb): involved in, IDA PMID:8021279; IEA; IBA
- Clic1 (CLIC family member 1): acts upstream of or within, ISO | involved in, TAS PMID:15190104; IBA
- Clic3 (CLIC family member 3): involved in, ISO
- Clic4 (CLIC family member 4): involved in, TAS PMID:10793131; IBA
- Clic5 (CLIC family member 5): involved in, IBA; ISO
- Clns1a (chloride nucleotide-sensitive channel 1A): involved in, IDA PMID:8313467; IEA
- Gabrb1 (gamma-aminobutyric acid type A receptor subunit beta1): involved in, TAS PMID:12239220
- Gabre (gamma-aminobutyric acid type A receptor subunit epsilon): involved in, TAS PMID:11691872; IEA
- Gabrg2 (gamma-aminobutyric acid type A receptor subunit gamma 2): involved in, IDA PMID:2561970; IEA
- Glra1 (glycine receptor, alpha 1): involved in, IDA PMID:1703526; IEA; ISO; ISS PMID:2155780
- P2rx5 (purinergic receptor P2X 5): involved in, ISS; IEA; ISO
- Pacc1 (proton activated chloride channel 1): involved in, ISS; IEA; ISO
- Slc12a1 (solute carrier family 12 member 1): involved in, IDA PMID:16291577; IBA
- Slc12a2 (solute carrier family 12 member 2): involved in, IMP PMID:12556450; IBA
- Slc12a3 (solute carrier family 12 member 3): involved in, IMP PMID:8021284; IBA
- Slc12a5 (solute carrier family 12 member 5): acts upstream of or within, ISO | involved in, IDA PMID:10942735; IDA PMID:12040048; IDA PMID:15175220; IDA PMID:9374636; 1 more
- Slc17a7 (solute carrier family 17 member 7): involved in, IDA PMID:10938000
- Slc26a1 (solute carrier family 26 member 1): acts upstream of or within, ISO | involved in, ISO
- Slc26a5 (solute carrier family 26 member 5): involved in, IDA PMID:22890707
- Slc26a6 (solute carrier family 26 member 6): acts upstream of or within, ISO | involved in, IEA; ISO
- Slc26a7 (solute carrier family 26 member 7): acts upstream of or within, ISO | involved in, ISO
- Slc26a8 (solute carrier family 26 member 8): involved in, IEA; ISO
- Slc26a9 (solute carrier family 26 member 9): acts upstream of or within, ISO | involved in, IEA; ISO
- Slc4a1 (solute carrier family 4 member 1 (Diego blood group)): involved in, TAS PMID:12898519; ISS; ISO
- Slc4a2 (solute carrier family 4 member 2): involved in, ISO
- Slc5a8 (solute carrier family 5 member 8): involved in, IEA; ISO
- Tspo (translocator protein): involved in, IDA PMID:14726306
- Ttyh1 (tweety family member 1): involved in, IEA; ISO
- Ttyh3 (tweety family member 3): involved in, ISO

Genes annotated directly: acts upstream of or within, ISO (6):
- Ano2 (anoctamin 2)
- Ano6 (anoctamin 6)
- Ano7 (anoctamin 7)
- Best1 (bestrophin 1)
- Best2 (bestrophin 2)
- Wnk4 (WNK lysine deficient protein kinase 4)

Genes annotated directly: involved in, IEA (16):
Clca5, Gabra4, Glrb, Gabra3, Glra2, Clca1, Gabrg3, Gabrg1, Gabra5, Glra3, Gabra1, Gabra6, Gabra2, Clca4l, Clcn7, Slc6a14

Genes annotated directly: involved in, IBA (4):
Slc12a7, Slc12a6, Clic2, Slc12a4

Further genes annotated to more specific terms (52):
- Ano10 (anoctamin 10)
- Ano4 (anoctamin 4)
- Ano5 (anoctamin 5)
- Ano8 (anoctamin 8)
- Ano9 (anoctamin 9)
- Aqp6 (aquaporin 6)
- Best3 (bestrophin 3)
- Best4 (bestrophin 4)
- Casr (calcium-sensing receptor)
- Chgb (chromogranin B)
- Clic6 (CLIC family member 6)
- Gabrb2 (gamma-aminobutyric acid type A receptor subunit beta 2)
- Gabrb3 (gamma-aminobutyric acid type A receptor subunit beta 3)
- Gabrd (gamma-aminobutyric acid type A receptor subunit delta)
- Gabrp (gamma-aminobutyric acid type A receptor subunit pi)
- Gabrq (gamma-aminobutyric acid type A receptor subunit theta)
- Gabrr1 (gamma-aminobutyric acid type A receptor subunit rho 1)
- Gabrr2 (gamma-aminobutyric acid type A receptor subunit rho 2)
- Gabrr3 (gamma-aminobutyric acid type A receptor subunit rho3)
- Glra4 (glycine receptor alpha 4)
- Kcnk1 (potassium two pore domain channel subfamily K member 1)
- Kcnk2 (potassium two pore domain channel subfamily K member 2)
- Lrrc8a (leucine rich repeat containing 8 VRAC subunit A)
- Mfsd8 (major facilitator superfamily domain containing 8)
- Oca2 (OCA2 melanosomal transmembrane protein)
- Ostm1 (osteoclastogenesis associated transmembrane protein 1)
- P2ry4 (pyrimidinergic receptor P2Y4)
- P2ry6 (pyrimidinergic receptor P2Y6)
- Pcyox1 (prenylcysteine oxidase 1)
- Slc12a8 (solute carrier family 12, member 8)
- Slc12a9 (solute carrier family 12, member 9)
- Slc17a6 (solute carrier family 17 member 6)
- Slc17a8 (solute carrier family 17 member 8)
- Slc1a1 (solute carrier family 1 member 1)
- Slc1a3 (solute carrier family 1 member 3)
- Slc1a4 (solute carrier family 1 member 4)
- Slc1a7 (solute carrier family 1 member 7)
- Slc25a14 (solute carrier family 25 member 14)
- Slc25a27 (solute carrier family 25, member 27)
- Slc26a10 (solute carrier family 26, member 10)
- Slc26a11 (solute carrier family 26 member 11)
- Slc26a2 (solute carrier family 26 member 2)
- Slc26a3 (solute carrier family 26 member 3)
- Slc26a4 (solute carrier family 26 member 4)
- Slc4a3 (solute carrier family 4 member 3)
- Slc4a8 (solute carrier family 4 member 8)
- Slc4a9 (solute carrier family 4 member 9)
- Slc6a1 (solute carrier family 6 member 1)
- Slc6a2 (solute carrier family 6 member 2)
- Tmc4 (transmembrane channel-like 4)
- Ttyh2 (tweety family member 2)
- Ucp2 (uncoupling protein 2)
